formation of extrachromosomal circular DNA
Homo sapiens, Harmonizome dataset GO Biological Process Annotations 2025

Link: http://amigo.geneontology.org/amigo/term/GO:0001325
Set type: biological process
Association: gene-biological process associations from curated gene annotations
Measurement: association by literature curation

Genes (11):
- ARTN (artemin)
- BLM (BLM RecQ like helicase)
- DNA2 (DNA replication helicase/nuclease 2)
- ERCC1 (ERCC excision repair 1, endonuclease non-catalytic subunit)
- EXO1 (exonuclease 1)
- SLX1A (structure-specific endonuclease subunit SLX1A)
- SLX4 (SLX4 structure-specific endonuclease subunit)
- SMARCAL1 (SNF2 related chromatin remodeling annealing helicase 1)
- TERF1 (telomeric repeat binding factor 1)
- WRN (WRN RecQ like helicase)
- XRCC3 (X-ray repair cross complementing 3)
